# CSNK1A1L (casein kinase 1 alpha 1 like)

Organism: Homo sapiens
Source: KEA3, HIPPIE library
Content: binding partners from HIPPIE

Interacting proteins (20):
ARRB2 AXIN2 CEACAM3 CEBPE CSNK1A1L CTNNB1 FAM170A FBXW7 GLI2 HSCB JAM2 JUN NFATC1 PTCH1 RPA1 RPA2 RPA3 TNFRSF1A TNFRSF1B VCAM1
